# NONMMUG043628

Organism: Mus musculus
Source: miEAA, NPInter mature

microRNAs (3):
- mmu-miR-1251-5p
- mmu-miR-216a-5p
- mmu-miR-216b-5p
